Phenotype: abnormal perivascular vein cell coverage
Species: Mus musculus
Database: Mouse Genome Informatics, Mammalian Phenotype annotations of single-gene genotypes
Description: any anomaly in the extent to which the cells residing around veins surround the vessel, these cells include vascular smooth muscle cells and pericytes
Identifier: MP:0014264
Synonyms: abnormal PVC coverage
Parent terms: is a abnormal vein morphology

Genes whose perturbation gives this phenotype (1):
- Adtrp (androgen dependent TFPI regulating protein): Adtrp<tm1.1Clu>/Adtrp<tm1.1Clu> PMID:30571485
